Organism: Caenorhabditis elegans
Source: Alliance of Genome Resources disease annotations
Evidence codes: IEA electronic annotation; IMP mutant phenotype

Associated genes (32):
- asb-1 (ATP synthase F(0) complex subunit B1, mitochondrial): marker via orthology, IEA based on ATP5PB (Hsa)
- asb-2 (ATP synthase F(0) complex subunit B2, mitochondrial): marker via orthology, IEA based on ATP5PB (Hsa)
- atp-3 (Oligomycin sensitivity conferral protein): marker via orthology, IEA based on ATP5PO (Hsa)
- cbp-1 (Protein cbp-1): marker via orthology, IEA based on EP300 (Hsa)
- daf-2 (Insulin-like receptor subunit beta;Protein kinase domain-containing protein;receptor protein-tyrosine kinase): implicated via orthology, IEA based on IGF1R (Hsa)
- ddr-2 (Discoidin domain-containing receptor tyrosine kinase B): marker via orthology, IEA based on DDR1 (Hsa)
- egl-9 (Hypoxia-inducible factor prolyl hydroxylase): marker via orthology, IEA based on EGLN3 (Hsa)
- elt-1 (GATA-type domain-containing protein;Transcription factor elt-1): marker via orthology, IEA based on GATA1 (Hsa), GATA2 (Hsa)
- F56A4.3 (GST N-terminal domain-containing protein): implicated via orthology, IEA based on GSTP1 (Hsa)
- F56A4.4 (GST N-terminal domain-containing protein): implicated via orthology, IEA based on GSTP1 (Hsa)
- gst-1 (Glutathione S-transferase P): implicated via orthology, IEA based on GSTP1 (Hsa)
- gst-10 (Glutathione S-transferase P 10;glutathione transferase): implicated via orthology, IEA based on GSTP1 (Hsa)
- gst-23 (Glutathione S-transferase): implicated via orthology, IEA based on GSTP1 (Hsa)
- gst-25 (Glutathione S-transferase): implicated via orthology, IEA based on GSTP1 (Hsa)
- gst-41 (glutathione transferase): implicated via orthology, IEA based on GSTP1 (Hsa)
- iscu-1 (NIF system FeS cluster assembly NifU N-terminal domain-containing protein): marker via orthology, IEA based on ISCU (Hsa)
- met-1 (Histone-lysine N-methyltransferase): implicated via orthology, IEA based on SETD2 (Hsa)
- mthf-1 (putative methylenetetrahydrofolate reductase (NADPH)): implicated via orthology, IEA based on MTHFR (Hsa)
- mys-2 (Histone acetyltransferase): marker via orthology, IEA based on KAT8 (Hsa)
- nhl-2 (B box-type domain-containing protein): marker via orthology, IEA based on PML (Hsa)
- pak-2 (Serine/threonine-protein kinase pak-2): marker via orthology, IEA based on PAK4 (Hsa) | implicated via orthology, IEA based on PAK6 (Hsa)
- pvf-1 (Platelet-derived growth factor (PDGF) family profile domain-containing protein): marker via orthology, IEA based on PDGFB (Hsa)
- rsp-1 (putative splicing factor, arginine/serine-rich 1): marker via orthology, IEA based on SRSF4 (Hsa), SRSF5 (Hsa), SRSF6 (Hsa)
- rsp-2 (putative splicing factor, arginine/serine-rich 2): marker via orthology, IEA based on SRSF5 (Hsa), SRSF6 (Hsa)
- rsp-3 (putative splicing factor, arginine/serine-rich 3): marker via orthology, IEA based on SRSF1 (Hsa)
- rsp-4 (putative splicing factor, arginine/serine-rich 4): marker via orthology, IEA based on SRSF2 (Hsa)
- rsp-6 (putative splicing factor, arginine/serine-rich 6): marker via orthology, IEA based on SRSF7 (Hsa)
- snfc-5 (SWI/SNF Subunit INI1 DNA binding domain-containing protein): marker via orthology, IEA based on SMARCB1 (Hsa)
- vhl-1 (von Hippel-Lindau tumor suppressor homolog): implicated, IMP (ok161) PMID:34290272 | implicated via orthology, IEA based on vhl (Dre)
- Y45G12C.3 (GST N-terminal domain-containing protein): implicated via orthology, IEA based on GSTP1 (Hsa)
- Y82E9BR.3 (ATP synthase c subunit): marker via orthology, IEA based on ATP5MC2 (Hsa)
- zmp-5 (Peptidase metallopeptidase domain-containing protein): marker via orthology, IEA based on MMP12 (Hsa)

Disease: clear cell renal cell carcinoma
A renal cell carcinoma that has material basis in cells that appear very pale or clear when examined under microscope.
Identifier: DOID:4467
Synonyms: ccRCC; clear cell carcinoma of kidney; clear cell kidney carcinoma; clear cell RCC; conventional (Clear cell) renal cell carcinoma; conventional renal cell carcinoma
Parent terms: is a renal cell carcinoma
